# GOBP_REGULATION_OF_DNA_BINDING

Organism: Mus musculus
Source: MSigDB 2026.2.Mm, GO biological process

regulation of DNA binding

Members (18):
- Egf (epidermal growth factor)
- Foxc1 (forkhead box C1)
- Gata3 (GATA binding protein 3)
- Hes1 (hes family bHLH transcription factor 1)
- Hipk1 (homeodomain interacting protein kinase 1)
- Hipk2 (homeodomain interacting protein kinase 2)
- Hipk3 (homeodomain interacting protein kinase 3)
- Hmga2 (high mobility group AT-hook 2)
- Id2 (inhibitor of DNA binding 2)
- Ilrun (inflammation and lipid regulator with UBA-like and NBR1-like domains)
- Pou4f1 (POU domain, class 4, transcription factor 1)
- Pou4f2 (POU domain, class 4, transcription factor 2)
- Sirt2 (sirtuin 2)
- Smo (smoothened, frizzled class receptor)
- Sox11 (SRY (sex determining region Y)-box 11)
- Txn1 (thioredoxin 1)
- Zbtb7a (zinc finger and BTB domain containing 7a)
- Zfp90 (zinc finger protein 90)

Exact source: GO:0051101
